Organism: Homo sapiens
Source: Harmonizome dataset HMDB Metabolites of Enzymes
Set type: metabolite
Association: protein-metabolite associations by manual literature curation
Measurement: association by literature curation

Genes (34):
- APOA1 (apolipoprotein A1)
- APOA4 (apolipoprotein A4)
- APOA5 (apolipoprotein A5)
- APOB (apolipoprotein B)
- APOC3 (apolipoprotein C3)
- APOE (apolipoprotein E)
- CD36 (CD36 molecule (CD36 blood group))
- CEL (carboxyl ester lipase)
- CES1 (carboxylesterase 1)
- CETP (cholesteryl ester transfer protein)
- CPT1A (carnitine palmitoyltransferase 1A)
- CPT1B (carnitine palmitoyltransferase 1B)
- CPT2 (carnitine palmitoyltransferase 2)
- DGAT1 (diacylglycerol O-acyltransferase 1)
- DGAT2 (diacylglycerol O-acyltransferase 2)
- LIPA (lipase A, lysosomal acid type)
- LIPC (lipase C, hepatic type)
- LIPE (lipase E, hormone sensitive type)
- LIPF (lipase F, gastric type)
- LIPG (lipase G, endothelial type)
- LPL (lipoprotein lipase)
- MGLL (monoglyceride lipase)
- MOGAT1 (monoacylglycerol O-acyltransferase 1)
- MOGAT2 (monoacylglycerol O-acyltransferase 2)
- MOGAT3 (monoacylglycerol O-acyltransferase 3)
- MTTP (microsomal triglyceride transfer protein)
- P4HB (prolyl 4-hydroxylase subunit beta)
- PLB1 (phospholipase B1)
- PNLIP (pancreatic lipase)
- PNLIPRP1 (pancreatic lipase related protein 1)
- PNLIPRP2 (pancreatic lipase related protein 2 (gene/pseudogene))
- PNPLA3 (patatin like domain 3, 1-acylglycerol-3-phosphate O-acyltransferase)
- PNPLA4 (patatin like domain 4, phospholipase and triacylglycerol lipase)
- SLC27A1 (solute carrier family 27 member 1)

Gene set: TG(22:1(13Z)/18:1(9Z)/22:2(13Z,16Z))
Link: http://www.hmdb.ca/metabolites/HMDB51585
